MTA1 (metastasis associated 1)
Homo sapiens, GTRD 20.06

Method: at least one ChIP-seq meta-cluster of the factor in the promoter, -1000 to +100 bp from the transcription start site

Bound genes (2447):
TRMT10A ACOT13 ENSG00000260404 SPINK4 CHMP4A MZF1 ENTPD8 SPART-AS1 FAM174A-DT TRPS1 ENSG00000273004 NHLRC3 MRPL39 ERG28 TNFAIP3 ENSG00000223734 MIR378A TRAK2 ENSG00000237021 TSFM BRD10 SPRED2 EXO1 ARF4 POLR2H
PSME3 SAXO5 SLC25A16 KYAT1 PTH2 COQ9 DYNLT2 H3P42 YIPF6 ZBTB1 CACNB3 GTF2H1 AHCYL2 USP42 RNU4-13P SMIM12 YIPF2 ZNF667 CSRNP1 BOD1 ZNF436-AS1 ZNF426 APTX LINC00933 PRKCA
ACTR3C FO704657.1 ZNF266 MIR4716 ENSG00000267002 TARBP2 AC020922.4 SDCCAG8 ITPR1 PUM3 SARM1 SECISBP2 MIR4422HG SSR4 SNRPC Y_RNA TVP23B SPACA9 CIAO1 NUP214 THADA ZNF543 WEE2-AS1 ARB2A ENSG00000132204
TEX26-AS2 SMIM2-AS1 BBLN GORAB COPS7B CIDECP1 ARL13B SGTA ENSG00000224311 ENSG00000268400 POLR1HASP FAM241B ZDHHC3 B3GALNT2 ZKSCAN5 ZNF540 BFSP1 NUP205 DNAAF19 ZNF79 NTMT1 ARL1 AC016738.1 MRPS17 RNPS1
AFF1 CIZ1 TTC21B THAP7 FCHSD2 RABEP1 JAG2 ENSG00000120709 ENSG00000230658 SLBP FBXO15 APOBEC3B ENSG00000267340 ZNF23 NR2F6 HJV ENSG00000281938 C21orf58 TRIM52 TMEM198 DIABLO GALK2 H2BC26 AP002478.2 TCEA2
ENSG00000272994 WASH3P LOC124901405 ERLIN2 USP9X CCNL2 METTL23 VPS4B RPRD1B XPNPEP3 NIPA2 ANGPTL4 RANGAP1 FDXACB1 RANBP2 LINC01409 ELOA-AS1 ENSG00000197912 VPS50 ENSG00000228293 YTHDC2 RNVU1-15 GTF2IP4 UBQLN1-AS1 CTTNBP2
VIM CEP57 TIMM17A TRUB1 ENSG00000184220 AC145285.3 AC092944.1 AF127936.1 AIMP1 LAMTOR4 SEMA4B MIA3 PDXK ZFPM1-AS1 EHD1 NANP HBD MNT FAM76B IDH3G SPATA7 ZNF224 UNC13D LIN54 MECOM
RNU7-90P ZBTB14 CRIPT ABT1 ZNRD2 EIF4ENIF1 ENSG00000272192 MFAP1 ENSG00000263884 PET117 ENSG00000196605 ITGA2B ENSG00000264538 CDADC1 ATG12 BRWD1 ZNF653 AC011491.3 ADAM11 RAB26 KCNK5 DHCR7 NDUFS3 DLST ENSG00000253981
PPP1R10 ARPP19 VIRMA-DT ZNF813 ILF3 ENSG00000280247 CCDC71 AC020910.5 PHF21A C19orf53 FAHD2A BCAS2 ATXN2L SPINT2 AC087521.3 ENSG00000262587 ENSG00000269307 ANP32E RPLP2 FLJ33534 AC005523.1 GULP1 PWP1 ODC1 PIGB
TJP3 SLC48A1 POLDIP2 GGA3 PDCD7 FOXN2 ZNF830 TSLIG3C PDGFB NDUFV3 LRSAM1 LINC03011 ENSG00000257155 TRIP6 GCC1 PFAS FGD4 TMEM134 NARS1 DCP1A SLC35E1 BOD1L1 ZBTB7B ADAMTSL5 N4BP1
CENPU PIGT ANAPC10 MIF4GD-DT BRD3OS TTC1 MHENCR FAM135A EPN3 ZBTB25 SNORA26 FOXA1 TTC22 AGPS RN7SKP114 ANKRD17-DT HSPBP1 STAG3L3 CEP57L1 ATP9B RGS20 ZNF2 TDP2 WDTC1 NOL10
ENSG00000267188 LL0XNC01-250H12.3 SAMTOR FAAP20 ISOC1 MPIG6B RPAP1 ZMYM3 MMUT USP16 LMBR1 OAZ3 ENSG00000237419 LARP1 SNRNP40 ACD PES1 ZNF628 PINX1 MED19 USP54 ZNF222 EMC7 PKN2 LITAF
AC135050.5 TRAPPC2 AC005486.1 SRCIN1 ST13 MZT2B ENSG00000248275 ZC3H6 CSTF3-DT PFDN1 PRRC2A ENSG00000271888 C5orf15 ORMDL3 CPSF1 SYT17 CHCHD2 NPM3 ENSG00000267173 VWDE AP005329.3 RPL41 GATC GON7 ANAPC2
ENSG00000279865 TUT7 CYP51A1 CCDC191 RNF216P1 AL592071.1 SPRYD4 RPL10 EHMT1 SBDS ZNF644 MOSPD2 STAM-DT RNF166 CIAPIN1 MIR22HG STK16 RIN1 ENSG00000279114 DDX39B GET4 PACSIN1 GP6 RAB4B IDH3B
HMG20A HERPUD1 RPIA PKN2-AS1 NSMF ZFP36L1 E2F6 BRWD3 ATAD2 ZMIZ2 DYNC2LI1 TRA2B PABIR1 ATF7IP EPN1 AC004233.2 SNORD55 DDX59-AS1 MGAT4B ZZEF1 NBPF11 SIRT2 SBDSP1 ZNF292 UBAC1
LINGO1 ECD TMX3 ALDH18A1 SLC4A1AP DNAJA3 MED27 CENPQ ZNF331 TTI1 WDR75 SENP2 NFIX FUNDC2 NAF1 MICOS10 ENSG00000247324 ITSN1 SIVA1 C8orf58 ENSG00000158169 SKIC8 MAGOH PURG IFT74
GALNT11 HSF2BP LOC390332 H4C8 ZMYND10 PTP4A2 ATG7 AC136431.1 GSTA4 AL359636.1 ISG20L2 AASDH AC083843.2 RACGAP1 SRFBP1 STAM KPTN AL356488.2 ODR4 ARIH1 ENSG00000279368 MTTP EIF2S2 LINC01132 RCE1
AL731577.2 RASGRP2 AC008735.2 METTL1 ZNF180 RHEB MEMO1 PPP1CB CREB3L1 ADAT1 LCMT1-AS1 STT3A PHYHIP ZNF502 CATSPERD CCSER2 BRCA1 SCYL3 TLN2 ZNF121 SPTLC1 TMEM232 PIGP TAGLN2 RN7SL832P
POLR3E GIT1 FRMD8 PRR3 MXI1 SOS1 NUFIP1 GAL SUZ12 HTATSF1 CAPN8 ENSG00000164053 C6orf52 NUP37 HS3ST3A1 SFT2D3 CHRNB4 MTHFSD MSL1 DNAJC5 TRAF3IP2-AS1 STT3A-AS1 ENSG00000223635 SLC30A9 ZNF335
ABCC13 CREB1 RN7SL296P AARSD1 ENSG00000255513 TRAM2-AS1 RMDN3 MEF2A AC000035.1 PGAM5 TSN KIF15 MEIS2 DYNLT2B RIPOR3 ZNF341-AS1 RECQL4 PLPP6 LOC101927143 DXO MIR4512 BCL2L2 TIMM13 ENSG00000260778 ENSG00000231584
NCF2 GTPBP3 TGFBR3 NBPF25P SDC1 EIF2S3 NOC4L MRPL49 NSUN2 ENSG00000267148 UBN1 KANSL3 RBL1 RPL23 ENSG00000233170 TUFM ENSG00000260000 ZCCHC9 TTLL5 LOC124903031 PAXBP1 CPLANE2 SBNO2 HDAC7 DAZAP1
ZNF230 ZNF444 COX5A MKS1 PHF20L1 ICE1 TRMT10C NRARP GBA1 AREL1 ZNF165 AL132857.1 CTCF SMC2 PPWD1 SENP3 SGSM3 OMA1 EPRS1 KIAA1143 HTRA2 SRXN1 ELP1 TSPAN13 ENSG00000279599
DHCR7-DT RNF138 GID4 GORAB-AS1 GLI4 WIZ POM121C ENSG00000266959 CCDC106 SRPRA FGF13 RGS10 LAPTM4B SELENOK GRWD1 MMP19 RNVU1-27 COPS8-DT ENSG00000282024 KCTD9 SNORD118 FAM149B1 VAMP2 XPO4 GCAT
SEPTIN7P11 GAN AK4 PCM1 GATAD2A SLC35B4 NAT10 GTF2H4 CWC25 SETD1A CDK5RAP2 SUGT1P1 CDKN2C C9orf78 BTAF1 ENSG00000280440 ABCA8 ERCC5 RHOT1 MKLN1 AC142472.1 AC004839.2 HTD2 TIPIN BLOC1S5-TXNDC5
KIRREL2 BCL10 ARID2 SPAG9 ALG2 ATP6V0B NCAPH2 AP003068.1 TYRO3 FLJ30679 CFAP263 RAD18 POP4 WWC2-AS1 ENSG00000261761 YWHAZ COG5 METTL25 ARMC5 ENSG00000267022 AC091965.1 CCDC169-SOHLH2 LRP11 CENPF WNK1
DDX18 SLC25A5-AS1 CLPTM1L HNRNPL RN7SK DTYMK STAM2 VAMP3 ZFPL1 ZNG1B SLC25A36 PPHLN1 RNU2-61P DCTN2 ATG16L1 RTRAF ERAP1 BLTP1 AURKC NOLC1 MICAL2 KCNK1 CAB39 IFT172 POT1
CDYL YJU2B PTCH1 UBC ZNF229 CFAP20 NEK1 MTHFD1L AUP1 POLR3F PBX2 CCDC86 AL445490.1 DNTTIP2 PRXL2C RASGRP4 MRPS31P5 ZNF460 SMARCAD1-DT ACYP2 AGPS-DT GPALPP1 FAM234B CACYBP IPO5
KCNB1 VRK1 C11orf65 STON2 ZNF140 PCBP1 ENSG00000259755 ENSG00000280211 FCSK SPIN1 RALGDS TRAM2 RPUSD2 PIEZO1 IPPK ZNF805 PRKAR1A CMPK2 NPTXR NRAS MAP3K10 CARM1 GUK1 GET1 MAP2K1
C8orf33 UFL1 KIF2A CBX4 NDUFV1 CCNH RBM6 SP3 CASS4 ZKSCAN2 LRRC4B JOSD2 P4HA1 AC090607.5 CDK11A NECAP1 NUP155 GTF2E1 GCDH PUSL1 NFE2L2 PSMC3IP LINC00471 LMNB1-DT PDHA1
MTG2 UTP14A LINC00917 AP005262.2 PKM CCAR1 MMACHC SEC23A RPPH1 RPS26 KMT5B DHFR CD163L1 LOC100505942 FAF1 HERPUD2-AS1 POLR2K SOCS4 COQ7 HECTD2 TMC6 TRMT5 DUS2 ATP6AP2 PRPF31
OTUD6B FEM1A DDX49 ZNF460-AS1 SLC25A53 B3GALT9 SNAPC5 DMTN LINC01929 SEM1 ENSG00000267179 ENSG00000236255 AL118558.3 MAPKAPK5-AS1 DDX10 QKI STK11IP RPP14 AL110292.1 MRPS7 PPP6C DIS3L2 AP2B1 DALRD3 SCUBE1-AS1
TIPARP LRRC57 AC067930.1 SIDT2 SFR1 MZT2A PAFAH2 CSTF1 BRSK1 PRDM4 ENSG00000223473 WWTR1 XPOTP1 PURB TRAPPC10 CREB3 FST ENSG00000169093 LZTS3 CERCAM LSM2 MAP3K12 UBE2O GMCL1 RPL24
LINC02953 FZD1 NRSN2 GOLGA7 BAZ1B PSMD10 CCDC57 KBTBD4 ATPAF2 NPHP1 ENSG00000282827 ENSG00000253695 ROMO1 SLC71A1 TMEM39A MAP3K7 ENSG00000268107 WDPCP LIMD1 SLC9A6 ENSG00000279140 TM9SF4 NFX1 SH3YL1 LRIF1
MAPKAPK5 SCN9A HSPD1 PNPLA4 NUFIP2 MRPS33 CBFA2T2 SLC25A19 RO60 IL1R1 AJUBA RNF224 UBA52 MTG1 ENSG00000235790 CSAG4 SRSF11 KLC1 TMEM147-AS1 GLOD4 CENPL NIPAL3 ERVE-5 H2AC16 RN7SKP175
ZNF263 ASCC3 CD276 SELENOM MAD1L1 NGDN DICER1 TIMM29 THAP7-AS1 KRT18 RFX5 COX16 RTF2 NPIPB2 ARHGEF7 MORN2 SREBF2 MAGOHB ATXN7L3 NSMCE2 HUS1 DNAJC30 NHEJ1 TRMT2A HCCS-DT
STMN1 SUDS3 THOC1 ZNF285 ALS2 NDUFV2-AS1 SH2B1 F8 ENSG00000231881 KDM5A CCAR2 MVK MFN2 AL353708.3 AL031123.2 NDC1 MTRES1 RNMT TSLIG2 MRPS21 ENSG00000264066 RPS13 OPLAH MRPL55 NUDT18
BAP1 KLHDC9 INHA ACRBP CDIN1 EBAG9 VGLL4 TRCR1 SNORD15A GPNMB ICE2 WRN ENSG00000267952 MCF2L2 LCMT1 PGA3 ENSG00000259132 H2BC18 GTF2B RASSF8 AC100830.2 ENSG00000215067 ASIC4 ENSG00000257135 DSTN
ENSG00000270136 ZNF510 GPR137 GAR1-DT ABITRAM MANF ILF3-DT XYLB MUL1 ENTPD5 VCPKMT VPS37B RFC1 SPCS3 ZNF629 TBC1D22A COPS8 RSPH4A CSTF3 FAU AC004233.1 DDX19A-DT ARHGAP5 PIGU ATG4B
EMC1-AS1 PRAME CLCF1 SMIM19 ENSG00000228327 MIB2 PSMG2 SAE1 VANGL1 BRD7 JPX PRRT1 TMEM203 DNTTIP1 AKR1B10 THAP4 ZNF609 AC012313.7 SLC27A1 RING1 C11orf21 REV3L STX1A SF3B2 ENSG00000279590
CBFB TMEM147 AQP8 MECR UQCC4 NRBP1 AL117190.2 TRAPPC9 SYAP1 RNVU1-21 WDR25 TAF11 ZNF133 METAP1 ANKRD12 ESS2 CLINT1 PSKH1 CIMIP5 FOXRED1 ENSG00000272645 COQ8B SNORD84 TCF7L2 RNASEK
ZNF576 THBS3 TFAP2A EML2 FN3K RAD17 NDOR1 SLC71A2 SNX8 FBL BLCAP LIN28B RPL36 POLR1H RASSF8-AS1 ATP6V0A1 G0S2 ENSG00000254692 NCOR2 ABCA7 CHRNA5 THRAP3 TARS3 PATL1 ENSG00000223653
CPAMD8 TMEM231 ACOX3 RPL23A METTL25B SKP2 RNY3P11 ITPKC CCT4 RPS6KB2 XRCC2 RAB14 FDPS BMF ZNF614 CORO6 FAM117B MDGA1 COX7A2L NME6 NDUFAF3 GLB1L BCAR1 LOC101927687 ZNF668
USP38 GPKOW ENSG00000267036 MSRB2 ENSG00000260927 ACAD9 ZC3H4 DOCK6 MARCHF5 SMPD4P1 AL732314.6 ANKRD11 PNO1 GAK PRKD2 PAK1 ANKRD17 RTF1 AC022146.2 TM7SF2 KCNN4 TAF3 DNAJC25 ENSG00000261348 SERF2
VPS18 SLC38A6 TEPSIN POLA1 ZNF706 CIAO3 TSLP RPA2 CCDC88B AL158847.1 UBE2R2 DERL1 PISD RUBCN HDAC8 CCDC102B SERP1 NBAS FASN PDLIM7 GRK2 NDUFS1 SPTY2D1 RPL23AP79 ENSG00000269921
ZC3H3 ATP5F1D KMT5C CTDP1 EMC4 SLC51A SNORA21 ENSG00000260537 SPPL2A PDAP1 MIR191 RPS19 LCLAT1 CALR UCA1 HADHA IL2RB ENSG00000237947 ENSG00000170919 CSAG1 LOC124905119 HES4 ENSG00000205464 MBIP SINHCAF
WFDC3 MALSU1 PDGFA CUL4A MRC2 DDX23 EIF3A SCFD2 GTF2IRD1P1 RPS7 NFIB APBB3 ZNF384 RBM15B AIRIM ENSG00000254860 TMCC3 DHDDS LAPTM4A NUBP2 RNF38 ELOVL5 PACRGL SNORA78 TRIM7
KBTBD6-DT KAT5 PCBP2 DLG4 TFIP11 HSPE1-MOB4 MAGOH-DT PFN2 CCNI ENSG00000268061 CFAP68 THEM4 AMDHD1 NPHS1 FMNL2 AC044849.1 SLC16A5 RRBP1 RWDD1 ZNF213-AS1 MRPS27 NFKBIB RNVU1-32 CTSB RAD9B
AC134772.1 CENPW SLC16A1 SLC19A1 RNVU1-26 SLC9B1 ENSG00000224897 PRR14 EIF1AD PEX12 NDUFA7 VPS37C ATXN1L GPSM3 ZNF143-AS1 FBXL18 ERBB3 CHKB MIS18BP1 UTP11 ENSG00000272969 ENSG00000223804 CD81-AS1 TRIP13 LHPP
MIR7-3HG LMF2 FARS2 TINF2 FAM174C RNPEP SYNCRIP H2BC16P COLGALT1 RTN4 WIPF1 ENSG00000259425 SH2D2A ADGRF4 H6PD TDRD7 ZNF77 CYTH1 RPL9 HBS1L RECQL5 ZNF436 PPT2-EGFL8 ENSG00000256514 MIR4729
PCBP1-AS1 IRAG1-AS1 PKD1L2 RRP15 ACAP3 NEDD4L AC109597.2 RPS28 STIM2 PELP1 LINC01433 LRRC40 SLC39A13 BRAF TNK2 BCKDK SRD5A1 UQCRFS1-DT CEP76 TBCCD1 REXO4 SLC25A5 ZFAND2A PTMA SCN1B
UBE2N SORT1 FBXL19 ENSG00000255198 HDAC6 MTBP ENSG00000283234 XAB2 MDN1 PARK7 LINC02226 LRRC14 SAMSN1-AS1 PARD6A STX18 METTL13 SLC29A4 TSC1 SRRD EBLN3P SNX16 ENSG00000280340 PCLAF PPAN-P2RY11 ZCRB1
OTUD6B-AS1 TBCK TRMT61A DANCR TMEM128 TIGD6 SF3A1 ENSG00000240050 RRM1 TNRC18 TBP CCDC157 NVL SELENOF ENSG00000260923 PTGES3 ZNF514 ZNF550 CCDC124 BYSL MICU3 ENSG00000105793 UBAP2 B4GAT1 CBX2
AC140725.1 RPS8 LINC00355 NELFA IQUB DRC4 PLA2G4B MIR548AW DDX17 XRN1 OGDH SLC43A3 LETMD1 ZNF304 NSUN6 SPCS1 CACNA1A GPHRB LAMTOR5-AS1 GPHRA PIGQ GDF11 KIF13A PPME1 LIMS2
ZNF57 PIP5K1C RHOBTB3 USP20 SPMIP8 ENSG00000203441 ERCC6L2-AS1 SNORD42B EEF1AKMT3 AL008636.1 CLCN3 CCDC107 PHF7 MRM3 MAPK6-DT RNFT2 ZGRF1 MIR5188 SSNA1 MSL3P1 HEYL DDX31 EXOC3L1 PLXND1 CTDNEP1
IFT70B SURF1 ENSG00000244573 RABL3 AL031600.2 OLFM2 CERS5 ENSG00000258101 NECAB2 ENSG00000267477 UBE2Q2P13 RARA CTDP1-DT COQ7-DT LMNB1 DHRS1 DPP9 TPD52L2 ZNF667-AS1 FCF1 GLT8D1 ENSG00000231856 RFPL3S POLR1F ATN1
LINC01431 MTMR4 AC068473.5 PCNT VPS29 ARF6 MIR4449 PLAA HEMK1 CCNA2 KRT8 LYRM7 NDUFA10 RIPK1 CCT6B SEPTIN7P2 WDR43 PPP6R2 IFI16 AC134043.2 ZDHHC7 FANCB DSE ZNF250 NEK4
ERGIC2 AC123912.2 ALKBH3-AS1 WASHC5 MYL12A WARS1 CDK2AP2 DYNC2I2 TPT1 ISG15 BET1 CENPK ZFYVE28 HDDC2 TPR SDE2 ENSG00000231770 HSD11B1L MTFR2 BRMS1 CLN5 AC133552.5 CCDC169 LDAH AC023509.3
CIC USP31 BIRC3 RNA5SP527 ZNF268 UBE2V1P4 ENSG00000267321 LRRC37A5P ENSG00000167774 SUN2 LINC02608 NPL PSME3IP1 PITPNM1 EMP3 PDE7A UFSP1 FASTKD4 THUMPD3-AS1 BAG6 HROB USP49 ARHGEF17 RHBDF1 RFX5-AS1
LINC00886 ERMARD CLK4 MRRF HAPLN4 POLR2J4 PTOV1-AS1 JMJD1C ENSG00000245468 SNU13 URGCP CAPN10 AL359710.1 PITHD1 KAT8 PIP4P2 SEZ6L RNF139-DT RAET1K HAUS7 DPH3 LINC02268 CEP85 MPPE1 AC074212.1
SAV1 BABAM1 TWF1 VAPA MCCC2 METTL14-DT EFTUD2 TMEM248 ENSG00000233797 MRPL9 LINC01134 PHB2 SLC71A3P STIM2-AS1 LINC00667 ATG4A ENSG00000276784 ENSG00000274430 AP001619.1 NTRK1 USP22 TAF9 LMLN SACK1D ACSL4
CNOT1 TUBA1C MIR4766 PPP4C GIRGL UTP15 RNASEH1 RANBP6 MARK4 VPS37A ENSG00000180385 OSM OTUD1 PIGA ENSG00000232022 PPP2R2D ANO8 DHRS13 LINC00200 USP8 ADGRG1 GMPPB QSER1 AC079305.3 MRPL2
CCN1 RNF145 MIR7-3 C1orf74 NFS1 NIBAN1 ENSG00000225806 SNHG7 TYK2 ZNF337-AS1 GOLGA1 DDX51 CCDC150 PPP1R15B ENSG00000258130 UCHL5 EEF1B2 RNASEK-C17orf49 BBOF1 ZNF721 ATL2 GFY CAAP1 BCAP29 ELN
VIM-AS1 ENSG00000234193 KIFBP ENSG00000268858 DDX39B-AS1 METTL14 CCDC38 UBR7 RNASEH1-DT DNAJB11 VIRMA SEC13 JPH4 PDCL3 CAPN12 CAST ENSG00000260101 SMARCD3 EMC3 IVNS1ABP PSEN2 STX16-NPEPL1 MDM4 ENSG00000272556 TDRKH
EEA1 MTERF1 WDR4 CFAP99 JADE2 ENSG00000223546 PSMB1 HSPE1 SDK1 HSH2D PPP1R12B ARFGAP3 FGFRL1 FBXW2 KHSRP FPGS WDR18 ZCCHC7 GCLC CTTN ZNF181 TRMT61B CCNG2 RPLP2P4 ENTPD6
CYC1 CHLSN BACC1 ZNF419 UBE2I ACP3 FAM174A CDCA3 ENSG00000236200 GPR3 ZC3H13 KAT14 BTN2A2 ENSG00000225511 TMEM127 LINC01347 RABEP2 QTRT2 C19orf48P NCBP2 IPO11 TK2 AC090844.2 KBTBD6 CKMT2-AS1
U2SURP EXOSC9 C1D JMJD6 ENSG00000233437 LARP7 ENSG00000236617 MIR4479 WHR1 TIMM10B SLC35E3 DBNDD1 ABCD3 RBM8A SHC4 RPS2 PIGG EDF1 SLC25A6 AK6 ZNF584 CKS2 LINC01128 FOXK1 ACP1
CIRBP BRD9 DUSP10 ZNF189 AC135048.3 RGS9 IRGQ HSD11B1-AS1 ENSG00000277602 WDHD1 ZBTB35 AL121992.2 ENSG00000279809 UBE2Q1 PHLDB1 MIR4999 ACSL3 CYP51A1-AS1 DDX3X POM121 ZNF143 LOC105372295 S100A2 RAB8B DAB1
ENSG00000258924 TM4SF19-AS1 LIX1L-AS1 AC025287.2 MIR6853 NMD3 ENSG00000223559 SMPD4 ENSG00000255568 CRPPA-AS1 MEF2C SLC35B1 CFAP410 ZNF260 FKBP8 CPEB4 TNKS ENSG00000224361 CCDC163 ENSG00000279533 LINC00304 ZFAND2A-DT RBM39 SERTAD3 KLHDC2
GMFB HPS5 ZDHHC21 ZBTB17 FER1L4 MIR4453HG INPP5K CUEDC2 APMAP SLC9D1 SPHK2 ZNF778-DT STEEP1 HOOK2 RALBP1 TBC1D8-AS1 PPP6R3 GYPB HAUS5 ADPRS TFR2 PIK3R4 UQCC6 SMU1 UPF2
C1orf35 ZNF646 PITPNA-AS1 RLF ZNF555 NINJ2 TIMM21 PRC1 INTS10 MSL3 USP4 ENSG00000275198 P4HTM IDS EIF1AX IFT25 ANKRD13C MSH3 ENSG00000257433 LRRC36 THAP9-AS1 SMC4 CMTR1 KCTD7 ZNF571-AS1
POC5 SPSB3 CIB2 RNF187 TOMM6 PABIR2 ARFIP2 GTF2IP12 ZNF276 ABCF2 CWF19L1 MED9 RPL18 LMNA PEX10 AC078909.1 MRPL36 ZBTB5 PRKRIP1 NUP133 ZRANB2 LONP1 MAP3K13 CYP46A1 TFPT
CHFR SLC33A1 RMC1 ZNF547 PNPLA6 VMA21 ENSG00000225760 RNF213-AS1 ST8SIA6-AS1 DHX33 LAS1L PNKP PABIR3 NBR2 SLC38A4-AS1 EIF6 CHD9NB HPS4 CRYL1 SURF2 MAGEA12 B4GAT1-DT RFX1 ASXL1 FBXL13
RNASEH2C SLC35A4 CHPF AVPI1 RAB28 GPR89P PPP2R1B ENSG00000267265 TIMP1 LOC107984948 SKIC2 AC132872.2 WDR74 MRPL11 NSMCE3 PRDX6 MIR5087 HPS6 BANF1 SEPTIN9 RAB12 NUP85 OXNAD1 ING4 LOC124904154
LINC01275 MRPL42 NAA40 ARHGAP31-AS1 AL392086.1 STRADB CDK11B VMA12 NEIL3 ADAP1 CLPB EEIG2 ENSG00000215790 ALG10 PDE6D MIR4530 KIAA1586 CEP170 SNX3 MYL6B USP14 NIPSNAP2 AXL BICD2 KNL1
MDH1 H2BC6 AL358790.1 GPX3 ZNF426-DT TICAM1 NUP50 AC211476.2 FADS3 SPI1 TNPO2 SRRM5 CCDC59 KLHL12 PTCD2 SUPT7L AC015795.1 ZNHIT2 LOC105379327 SENP5 CTU2 RPL12 CLOCK TTLL4 GLYR1
TRIM24 SEPTIN7P9 CD55 ZSCAN21 TBL3 SETD3 YJU2 RRP1B KLHL7 GUF1 RSPRY1 KRT8P12 RPS3 ACSL6 SCAF1 LINC01145 BCAN-AS2 UMPS EHHADH DNAJB12 TXLNG PAPLN SUCLG1 SCAF11 HNRNPA3
TLN1 ISY1-RAB43 ENSG00000278952 PPP1CA CBR4 STX2 MRPS14 ANKRD54 CNOT7 FOXK2 MRPL1 BUD23 IFT80 ATAD3A GSDMA CCNB1 MIR1205 FIBP GYPE GNAS LYRM4 NOP9 MYB AMIGO2 C9orf72
LCORL TRIM69 GTF3C2 PEF1 SOX18 AP3S1 RANBP1 EVI5 TRIAP1 NCBP2AS2 ENSG00000245958 PRPF38A COX18 MIF4GD TMEM63B SEC31A FAM3C CACTIN NUBPL SMARCD2 PKIB BORCS7 DCUN1D2 STPG1 CHMP4B
PROSER1 KLK10 TMEM106B PTPN11 ELOVL6 ANKRD37 AL109614.1 EDC3 ANKS1B GLUD1P3 CORO7 ANKRA2 POMZP3 RPL31 CD52 ANKRD31 PARP2 PCID2 DEPDC1B SEC61B GAR1 METTL4 HDGFL3 ENSG00000283299 AFTPH
ARRB1 BLOC1S5 RNF43 HOXC13 KLC4 SLC39A10 MIMS1 ZRANB2-DT LINC01565 ATG5 ENSG00000259838 EFHB MRPL13 CLEC16A LRRC8A CBLL1-AS1 CA8 PDE4C NELFE SLC35F5 ARHGEF6 SLC9A2 ZNF26 AL023806.1 ENSG00000225506
AKAP17A MRPL50 HMGXB3 TRAP1 ENSG00000237525 FYTTD1 ZC3H18 PHF5A SMIM30 IFRD2 CDCA5 IGF2BP1 MRPS18B KLHL36 ENSG00000257488 PTOV1 SCARNA2 RAB11B ISCU KDM3A PRPF6 ENSG00000233547 DDX19B PLAU CPB2-AS1
EMG1-1 SEMA4D PPIL4 HECA ENSG00000270711 POFUT4 RFT1 GLUD1P2 ZNF593 ELP5 SLC26A8 IQCC ZNF554 ZNF778 CD63 AL591926.5 KLHL26 CRTC2 SF3B5 ESYT2 VDAC2 MYEOV MAFB TFIP11-DT TRIP4
AL161729.3 ENSG00000279119 HSPA6 NPFFR2 CRADD PGK1 NDUFV1-DT LINC00853 TRAPPC2B RORA-AS1 TMEM9B MFSD1 RN7SL824P TMEM70 LGI4 SIKE1 CCNT1 CRYZL1 IARS1 PPP1R18 LINC02772 KCNH2 HAUS2 YTHDF2 GUSBP11
ENSG00000272741 CORO1A MAD2L2 NUP153 CUL7 NHP2 IST1 VARS2 SCG3 VAX2 CCNT2 ATAD3B ADGRL1 ELOC KLHDC4 PNMA8A BTRC DARS2 PELP1-DT TBC1D4 TMEM208 NBR1 KCTD19 NRSN2-AS1 HADHB
TPM3 RNF168 PHF19 ISY1 VTRNA2-1 POLR2G AL512604.3 SCARB1 ING5 ACO2 ENSG00000262099 RBM42 AC034102.3 NDUFB6 RPL8 WRAP73 OBSL1 OSBPL8 C9orf163 TMPRSS11F C12orf76 AP000347.2 RNF139 AFG2B TUBGCP6
SREK1 ENSG00000269859 SFRP5 ANKRD13B FOXJ3 BCL2L2-PABPN1 HSPG2 AC114488.3 NBPF9 TMEM175 CAPZA1 ENSG00000272692 ENSG00000240477 LINC01524 NRDC SP8 MTF2 C2orf69 DUS4L ADO ZNF710 COMMD1 B4GALNT1 UXT C2CD3
TSC22D4 MED14 FBXO45 PLBD1 ZFYVE1 EPCIP-AS1 YIPF7 ENDOV HSD17B1-AS1 ENSG00000224043 LOC107985020 TMEM183A ENSG00000254929 ZNF230-DT SEC22A CENPBD1P DCAF1 BECN1 SSU72-AS1 UBR2 UBE2Q2P1 ENSG00000237054 LETM1 HYOU1 COPE
CBLL1 PPP2R3B TRMT44 C4orf46 NDC80 ENSG00000249406 RPL7L1 FARSB MEX3A EFCAB10 DHRS12 DGUOK PRPSAP2 ARRDC1-AS1 SSBP1 NR6A1 UBQLN2 PRSS16 AP1G1 ENSG00000257221 ASNS TNNT1 ZNF501 LINC01258 AP000944.1
FCMR DDX55 MORF4L1 KLK2 GEMIN8 MACC1 GPAM GTF3C2-AS2 TMEM230 ABCC5-AS1 MRPL4 C1orf174 MICOS10-DT SSU72 ZNF839 HECW2-AS1 CYCS RBM18 NFIC SERTAD3-AS1 LINC00922 PRAME-AS UBQLN1 AURKA TMEM237
RPN1 MYOM3 TCF3 RAE1 MICOS13 PET100 MCM6 ANKRD13C-DT ENSG00000283208 CYB5D2 ENSG00000273432 ETFDH CCNK SLC35A5 PARPBP Vault-3 CERS6 ADAR EIF2B1 FAM187A TPP2 CRKL EPC2 GTF2H3 HS2ST1
FAM89A PIDD1 TMTC4 GNL1 DHX40 VPS9D1 ENSG00000276805 EMG1 DNHD1 RAB3C TEAD1 RRP1 RNH1 CCDC174 SAP30BP RPS23 DHX57 ENSG00000282836 ZCCHC24 TMX2 LIAS DRC9 ZNF213 EID1 LEMD3
PPIG HSPA9 MTX1 ZNF274 PGBD4 RPL35A RNF141 WDR36 PTMS NAPA RNF7 ENSG00000188002 PEAK1 BTK CHMP1B EXOSC7 DAGLA SNF8 GHITM SPART MIR4458HG MIR5091 ENSG00000198106 PI16 PSTK
MED20 ENSG00000171570 SLC25A3 TLK2 ZNF446 SESN1 PRMT9 ST7L EIF2A HNRNPA2B1 TIMM44 AC027307.1 HECTD1 YPEL5 AL355075.4 S100Z HAUS5-DT ENSG00000272195 AC008572.1 ABHD17A KCTD18 ENSG00000227775 CDCA2 NUDT19P5 XRCC1
RCN3 LINC01280 MUC1 CAMLG NXF1 TRAF2 LOC100996437 AL121944.1 LAMTOR5 RERG ENSG00000225880 DDX19A ENSG00000258457 ENSG00000260285 FANCD2 TMX2-CTNND1 AC005828.4 RBM22 PPP4R3A THUMPD1 ZDHHC14 TREX2 FTSJ1 AC008686.1 NCAPG2
TMEM214 PIN4 RPL6 ABCE1 C6orf62 GZF1 PARD3 ANGPT1 MED6 SLC20A2 CHKB-DT PPT2 CSF3R TRPM4 ENSG00000260233 NUP42 STX16 NR3C1 FBXL9P POLB WDR53 SUPV3L1 DDR1 CBX3 BAIAP3
MRPL20-AS1 WDR81 ARAP3 HMBS E4F1 ZNF337 PSMD1 PRMT2 SYT7 PPP2R5C ST3GAL3 FBXW9 BDP1 ENSG00000257921 MIR4727 UBE4A MIR193BHG HERPUD2 GFI1B MAPK6 ITM2C UNKL DNAJC25-GNG10 ENSG00000283590 NME4
ENSG00000254518 AOPEP BUD31 AL161937.1 TCTN3 AF287957.1 PKNOX1 MTDH PPAN AP001062.2 RAB1A MTMR9 ADPGK LYST DNAAF10 DDX59 ZNF202 AC125494.1 ENSG00000255139 AP003419.3 KCNH5 ARMC10 ENSG00000271414 LRP2BP DZANK1
ENSG00000268133 SNHG15 UBR4 FBXW7 PRMT3 STX18-AS1 AC016773.1 HSD17B12 SEPTIN7P13 HMGN1 LOC101928495 ENSG00000267144 TOR1AIP1 FDXR ENSG00000251445 UBL3 CALU SMARCAD1 AC010333.3 CPEB3 HINT3 RNVU1-22
